Organism: Homo sapiens
Source: GenCC gene-disease validity submissions

Genes (1):
- SPTAN1 (spectrin alpha, non-erythrocytic 1): strong (autosomal dominant, Ambry Genetics); strong (autosomal dominant, Labcorp Genetics (formerly Invitae)) PMID:2215941 PMID:20493457; definitive (autosomal dominant, Laboratory for Molecular Medicine); strong (autosomal dominant, PanelApp Australia) PMID:20493457 PMID:22258530; 1 more

Disease: developmental and epileptic encephalopathy, 5
Identifier: MONDO:0013277
